Organism: Drosophila melanogaster
Source: Gene Ontology annotations
Aspect: biological process
Evidence codes: IGI genetic interaction; IMP mutant phenotype

Genes annotated directly (2):
- kay (kayak): involved in, IMP PMID:32397794
- CG3638 (uncharacterized protein): involved in, IGI with CG3638 PMID:38869942

Further genes annotated to more specific terms (14):
- CG32066 (uncharacterized protein)
- CG44774 (uncharacterized protein)
- Kat60 (Katanin 60)
- Ktl (Kctd12-like)
- Lrt (Leucine-rich tendon-specific protein)
- mys (myospheroid)
- pbl (pebble)
- Ptpmeg (Protein tyrosine phosphatase Meg)
- Rac1 (Rac1)
- Rap2l (Ras-associated protein 2-like)
- scb (scab)
- Sin3A (Sin3A)
- stl (stall)
- tap (target of Poxn)

GO term: negative regulation of locomotion
Any process that stops, prevents, or reduces the frequency, rate or extent of locomotion of a cell or organism.
Identifier: GO:0040013
Synonyms: down regulation of locomotion; down-regulation of locomotion; downregulation of locomotion
Parent terms: is a regulation of locomotion; is a negative regulation of biological process
Regulates: negatively regulates locomotion
Child terms with annotated genes: negative regulation of chemotaxis (2); negative regulation of locomotion involved in locomotory behavior (1); negative regulation of cell motility (12)
